Organism: Mus musculus
Source: miEAA, miRPathDB GO Cellular component mature

microRNAs (3):
- mmu-miR-675-3p
- mmu-miR-27a-5p
- mmu-miR-142a-5p

microRNA set: basal part of cell
